Organism: Homo sapiens
Source: Enrichr library Enrichr Users Contributed Lists 2020
Set type: gene lists contributed by users
Resource: https://maayanlab.cloud/Enrichr

Genes (1182):
ABCG2, ABI2, ACHE, ACVR1C, ACY1, ADAMTS18, ADAMTS8, ADAMTS9, ADARB1, ADPRH, AFAP1L2, AGTR1, AHCYL1, AHNAK, AHR, AHRR, AIF1, AIM2, AIMP1, AIMP2, AIP, AJAP1, AKAP12, AKR1B1, ALDH1A2,
ALOX15, ALOX15B, ALPL, AMER1, AMH, ANAPC1, ANGPTL4, ANP32A, ANP32CP, ANXA1, ANXA7, APAF1, APC, ARB2A, ARF1, ARG1, ARHGAP29, ARHGEF12, ARID1A, ARID2, ARL11, ARL6IP5, ARMC10, ARMC5, ASCL1,
ASS1, ASXL1, ATF3, ATM, ATMIN, ATR, AXIN1, AXIN2, AZGP1, BANP, BAP1, BARD1, BASP1, BATF2, BAX, BBC3, BCL10, BCL2L11, BCL6B, BCORL1, BCR, BECN1, BEX1, BEX2, BHLHE41,
BIK, BIN1, BLCAP, BLM, BLNK, BMF, BMP10, BMP2, BMP4, BMPR1A, BMPR2, BNIP3L, BRCA1, BRCA2, BRD7, BRF1, BRINP1, BRMS1, BRSK1, BTG2, BTG3, BTG4, BTK, CABLES1, CACNA2D3,
CADM1, CADM2, CADM3, CADM4, CAMK2N1, CAMTA1, CAPG, CASP2, CASP4, CASP5, CASP8, CAT, CAV1, CBFA2T3, CBL, CBX5, CCAR1, CCAR2, CCDC136, CCDC154, CCNC, CCNDBP1, CD4, CD44, CD82,
CDC73, CDCP1, CDH1, CDH11, CDH13, CDH17, CDH4, CDH5, CDK2, CDK6, CDKN1A, CDKN1B, CDKN1C, CDKN2A, CDKN2B, CDKN2C, CDO1, CDX2, CEACAM1, CEACAM5, CEACAM6, CEACAM7, CEBPA, CEBPD, CFTR,
CHD1, CHD5, CHEK1, CHEK2, CHFR, CHST10, CHUK, CIC, CITED2, CIZ1, CLDN1, CLDN23, CLU, CMTM3, CMTM5, CNDP2, CNN1, CNOT3, CNTNAP2, COPS2, CPNE7, CREB3L1, CREBBP, CREM, CRIPTO,
CRIPTO3, CRNN, CSF2, CSMD1, CSNK1A1, CSRNP1, CST5, CST6, CTAGE1, CTAGE15, CTAGE4, CTAGE6, CTAGE8, CTAGE9, CTCF, CTCFL, CTDSPL, CTNNA2, CTNNA3, CTNNBIP1, CTNND1, CUL1, CUL2, CUL5, CUX1,
CXCL10, CXCL12, CXCL14, CXCR2, CXXC4, CXXC5, CYB561D2, CYB5A, CYB5R2, CYGB, CYLD, DAB2, DAB2IP, DACH1, DACT1, DAPK1, DAPK2, DAPK3, DCC, DCDC2, DCLRE1A, DCN, DCUN1D3, DDB2, DDR2,
DDX3X, DEFB1, DENND2D, DFFA, DIABLO, DICER1, DIDO1, DIRAS1, DKK1, DKK3, DLC1, DLEC1, DLG1, DLK1, DMBT1, DMD, DMTF1, DNAJA3, DNAJB1, DNAJB4, DNAJC11, DND1, DNMT1, DNMT3A, DNMT3B,
DOK1, DOK2, DOK3, DPH1, DPP4, DSC3, DSP, DUSP1, DUSP22, DUSP26, DUSP5, DUSP6, DUSP9, E2F1, E2F2, E2F3, EAF1, EAF2, EBF3, ECT2, EDA2R, EDNRB, EED, EEF1A1, EEF1A1P5,
EEF1E1, EFNA5, EGLN1, EGLN3, EGR1, EGR2, EHD3, EHF, EI24, EIF3F, EMP1, EMP2, EPAS1, EPB41, EPB41L3, EPHA1, EPHA2, EPHA3, EPHB2, EPHB3, EPHB4, EPHB6, ERBB4, ERF, ERRFI1,
ESR1, ESR2, ESRP1, ESRRB, ETS2, ETV6, EXT1, EXT2, EXTL1, EXTL2, EXTL3, EYA4, EZH1, EZH2, FABP3, FADD, FANCG, FAS, FAT1, FAT4, FBLN1, FBP1, FBXL13, FBXO25, FBXO31,
FBXO32, FBXW7, FER1L4, FH, FHIT, FHL1, FLCN, FLNA, FLT3, FOXA1, FOXA2, FOXC1, FOXD3, FOXL2, FOXO1, FOXO3, FOXO4, FOXO6, FOXP1, FOXP3, FRK, FRS3, FUS, FXN, FYRD1,
FZR1, G0S2, GABARAP, GADD45A, GADD45B, GADD45G, GADD45GIP1, GALR1, GANAB, GAS1, GAS5, GATA4, GATA5, GBP1, GBP2, GBP3, GGNBP2, GJA1, GJB2, GKN1, GKN2, GLI1, GLIPR1, GLS2, GNAT1,
GNMT, GORAB, GPC3, GPC5, GPRC5A, GPX3, GREM1, GRIN2A, GSK3B, GSN, GSTP1, GSTT1, GTPBP4, GUCY2C, HACE1, HBP1, HCAR2, HCAR3, HDAC1, HDAC3, HECA, HEPACAM, HIC1, HIF1A, HINT1,
HIPK2, HIRA, HIVEP1, HIVEP3, HLTF, HNF4A, HOMER2, HOPX, HOXB13, HPGD, HRG, HSP90B1, HSP90B2P, HSPB7, HSPD1, HTATIP2, HTRA1, HTRA2, HTRA3, ID4, IDH1, IER3, IFT88, IGF1, IGF2R,
IGFALS, IGFBP3, IGFBP4, IGFBP5, IGFBP7, IGFBPL1, IKZF1, IKZF2, IKZF3, IL17A, IL17RD, IL24, ILK, ING1, ING2, ING3, ING4, ING5, INPP4B, INTS6, IQGAP2, IRF1, IRF3, IRF4, IRF5,
IRF8, IRX1, ISG15, ITGA5, ITGA7, ITGAV, ITGB1, ITGB3, JDP2, JUP, KANK1, KAT5, KCNRG, KDM3A, KDM3B, KDM5A, KDM6A, KDM8, KIF1B, KIF7, KISS1, KL, KLF10, KLF4, KLF5,
KLF6, KLK10, KLK6, KMT2C, KRIT1, KRT19, L3MBTL4, LAT2, LATS1, LATS2, LEFTY1, LEFTY2, LGALS7, LGALS7B, LHX4, LHX6, LIFR, LIMA1, LIMD1, LIN9, LINC-PINT, LITAF, LLGL1, LMNTD1, LOX,
LRIG1, LRIG3, LRP1B, LRRC3B, LRRC4, LSAMP, LTF, LXN, LZTS1, MAD1L1, MADD, MAL, MAP2K4, MAP3K4, MAP3K8, MAP4K1, MAPK10, MAPK9, MARCKS, MARVELD1, MAT2A, MAX, MBD4, MCC, MCM9,
MCPH1, MDC1, MEG3, MEN1, MFSD2A, MIA, MIA2, MIR1-1, MIR1-2, MIR100, MIR101-1, MIR101-2, MIR106A, MIR107, MIR10A, MIR122, MIR124-1, MIR124-2, MIR124-3, MIR1247, MIR125A, MIR125B1, MIR125B2, MIR126, MIR127,
MIR129-1, MIR129-2, MIR1291, MIR130A, MIR132, MIR133A1, MIR133A2, MIR134, MIR135A1, MIR135A2, MIR136, MIR137, MIR138-1, MIR138-2, MIR140, MIR141, MIR142, MIR143, MIR145, MIR146A, MIR148A, MIR148B, MIR149, MIR150, MIR152,
MIR155, MIR15A, MIR16-1, MIR16-2, MIR17, MIR181A1, MIR181A2, MIR181B1, MIR181B2, MIR181C, MIR182, MIR183, MIR185, MIR186, MIR187, MIR18A, MIR18B, MIR192, MIR193A, MIR193B, MIR194-1, MIR194-2, MIR195, MIR196A2, MIR196B,
MIR199A1, MIR200A, MIR200B, MIR200C, MIR203A, MIR203B, MIR204, MIR205, MIR206, MIR20A, MIR210, MIR211, MIR214, MIR215, MIR217, MIR218-1, MIR218-2, MIR219A1, MIR22, MIR222, MIR223, MIR23A, MIR23B, MIR24-1, MIR25,
MIR26A1, MIR26A2, MIR26B, MIR27A, MIR27B, MIR28, MIR296, MIR29A, MIR29B1, MIR29C, MIR302B, MIR30A, MIR30C1, MIR31, MIR320A, MIR326, MIR329-1, MIR329-2, MIR335, MIR338, MIR33A, MIR340, MIR34A, MIR34B, MIR34C,
MIR367, MIR370, MIR375, MIR378A, MIR383, MIR409, MIR410, MIR424, MIR449A, MIR449B, MIR451A, MIR483, MIR486-1, MIR487B, MIR490, MIR493, MIR494, MIR495, MIR497, MIR503, MIR504, MIR505, MIR511, MIR574, MIR615,
MIR7-1, MIR7-2, MIR7-3, MIR708, MIR874, MIR9-1, MIR9-2, MIR9-3, MIR98, MIR99A, MIRLET7A1, MIRLET7A2, MIRLET7A3, MIRLET7B, MIRLET7C, MIRLET7D, MIRLET7E, MIRLET7F1, MIRLET7F2, MIRLET7G, MIRLET7I, MLH1, MLH3, MME, MNDA,
MNT, MOB1A, MOB1B, MSANTD3-TMEFF1, MSH2, MSMB, MST1, MST1L, MST1R, MT1X, MT2A, MTAP, MTSS1, MTUS1, MUS81, MXI1, MYBBP1A, MYH9, MYO18B, MYO1A, MZB1, NAPEPLD, NBN, NCOA4, NCOA5,
NDN, NDRG1, NDRG2, NDRG4, NDST4, NEDD4, NEDD4L, NEURL1, NF1, NF2, NFATC2, NFKB1, NGFR, NINJ1, NIT2, NKX2-8, NKX3-1, NME1, NNAT, NOL7, NOTCH1, NOTCH2, NOTCH3, NPAS2, NPM1,
NPRL2, NR0B2, NR1I2, NR2C2, NR4A1, NR4A3, NRBP1, NRCAM, NRF1, NRSN2, NTRK3, NUAK1, NUMB, NUP98, NUPR1, OLFM4, ONECUT1, OPCML, OSCP1, OSGIN1, PACRG, PAFAH1B1, PAIP2, PALB2, PANX2,
PARK7, PARP1, PAWR, PAX4, PAX5, PAX6, PBRM1, PCDH10, PCDH17, PCDH8, PCDH9, PCDHGC3, PCGF2, PDCD4, PDCD5, PDGFRL, PDLIM4, PDS5B, PDSS2, PDX1, PEA15, PEBP1, PEG3, PER2, PF4,
PF4V1, PFN1, PGR, PGRMC2, PHACTR4, PHC3, PHF6, PHLDA2, PHLDA3, PHLPP1, PHLPP2, PHOX2A, PIAS1, PIN1, PINX1, PIWIL2, PKD1, PKNOX1, PLA2G2A, PLA2G7, PLA2R1, PLAGL1, PLCB3, PLCD1, PLCE1,
PLD1, PLEKHO1, PLK1, PLK2, PLK5, PLXNC1, PML, PNN, POU2F3, POU6F2, PPARA, PPARG, PPM1A, PPM1L, PPP1CA, PPP1R1B, PPP2CA, PPP2CB, PPP2R1B, PPP2R2C, PPP2R5C, PPP3CC, PRDM1, PRDM11, PRDM2,
PRDM4, PRDM5, PRICKLE1, PRKAA1, PRKAA2, PRKAR1A, PRKCB, PRKCD, PRKCE, PRODH, PROX1, PRR5, PSG1, PSG3, PSG4, PSG6, PSG7, PSG8, PSG9, PTCH1, PTCH2, PTEN, PTGDR, PTPN1, PTPN11,
PTPN12, PTPN13, PTPN2, PTPN23, PTPN6, PTPRC, PTPRD, PTPRJ, PTPRK, PTPRT, PYCARD, PYHIN1, RAB25, RAB7A, RAD23B, RAD51C, RANBP9, RAP1A, RAP1GAP, RARB, RASAL1, RASAL2, RASL10A, RASL10B, RASL11A,
RASSF1, RASSF10, RASSF2, RASSF3, RASSF4, RASSF5, RASSF8, RB1, RB1CC1, RBBP7, RBBP8, RBL1, RBL2, RBM14, RBM14-RBM4, RBM38, RBM4, RBM5, RBM6, RBMS3, RBMX, RBP1, RCHY1, RECK, RHOA,
RHOB, RHOBTB2, RINT1, RITA1, RNASEL, RNASET2, RND3, RNF111, RNF144A, RNF180, RNF8, RNH1, ROBO1, ROR2, RPA1, RPL11, RPL5, RPRM, RPS6KA2, RPS6KA6, RTN4, RTN4IP1, RUNX1, RUNX2, RUNX3,
S100A11, S100A2, SAA1, SAA2, SAFB, SAFB2, SALL2, SALL4, SAMD9L, SASH1, SCGB3A1, SCRIB, SCUBE2, SCYL1, SDHA, SDHB, SDHD, SEC14L2, SELENBP1, SEMA3B, SEMA3F, SERPINB5, SERPINI2, SETD2, SFN,
SFRP1, SFRP2, SFRP4, SFRP5, SGMS1, SH2B3, SH3GLB1, SHISA3, SHPRH, SHQ1, SIAH1, SIK1, SIRT1, SIRT2, SIRT3, SIRT4, SIRT6, SKIL, SKP2, SLC39A1, SLC39A4, SLC5A8, SLIT2, SLX4, SMAD2,
SMAD4, SMARCA2, SMARCA4, SMARCB1, SMARCC1, SMCHD1, SMYD4, SOCS1, SOCS3, SOD2, SOX1, SOX11, SOX15, SOX7, SP100, SPARC, SPARCL1, SPI1, SPINK7, SPINT2, SPOP, SPRY2, SPRY4, SPTBN1, SRGAP3,
SRPX, SSBP2, ST13, ST13P4, ST13P5, ST7, STARD13, STAT1, STAT3, STAT5A, STK10, STK11, STRADA, STUB1, SUFU, SUZ12, SYK, SYNM, SYNPO2, SYT13, TAGLN, TANK, TAT, TBL2, TBX5,
TCEAL7, TCF3, TCF4, TCF7L2, TCHP, TET2, TFAP2A, TFPI2, TGFB1, TGFBI, TGFBR2, TGFBR3, TGM3, THBD, THBS1, THRA, THRB, THSD1, THY1, TIMP3, TIPE2, TMEFF1, TMEFF2, TMEM127, TMPRSS11A,
TMPRSS6, TNFAIP3, TNFRSF10A, TNFRSF10B, TNFRSF10C, TNFRSF10D, TNFRSF12A, TNFRSF18, TNFSF12, TNFSF12-TNFSF13, TNFSF9, TNK1, TOM1L2, TOPORS, TP53, TP53BP1, TP53BP2, TP53INP1, TP63, TP73, TPTE, TPTE2, TREX2, TRIM13, TRIM15,
TRIM24, TRIM3, TRIM31, TRIM32, TRIM35, TRIM62, TRIT1, TSC1, TSC2, TSC22D1, TSG101, TSLP, TSPAN13, TSPAN32, TSSC4, TTC4, TTF1, TUSC1, TUSC2, TWIST2, TXNIP, UBE2QL1, UBE4B, UBIAD1, UCHL1,
UFL1, UHRF2, UIMC1, UNC5A, UNC5B, UNC5C, UNC5D, USP12, USP33, UVRAG, VDR, VEGFA, VEZT, VHL, VIL1, VIM, VPS53, VSNL1, VWA5A, WDR11, WDR48, WFDC1, WIF1, WNK2, WNT11,
WNT5A, WNT7A, WT1, WWOX, XAF1, XIST, XPO5, XRCC5, YAP1, YPEL3, ZBTB16, ZBTB18, ZBTB4, ZBTB48, ZBTB7C, ZC3H10, ZDHHC2, ZFAS1, ZFHX3, ZFP36, ZFP36L2, ZFP82, ZHX2, ZIC1, ZMYND10,
ZMYND11, ZNF185, ZNF292, ZNF366, ZNF382, ZNF668, ZYX

Gene list: List of Human Tumour Suppressor Genes from TSG database
